Organism: Mus musculus
Source: Mouse Genome Informatics, Mammalian Phenotype annotations of single-gene genotypes

Genes whose perturbation gives this phenotype (4):
- Arhgef1 (Rho guanine nucleotide exchange factor 1): Arhgef1<tm1a(EUCOMM)Wtsi>/Arhgef1<tm1a(EUCOMM)Wtsi>
- H2-Q10 (histocompatibility 2, Q region locus 10): H2-Q10<tm1.1(KOMP)Mbp>/H2-Q10<tm1.1(KOMP)Mbp> PMID:30537346
- Pclaf (PCNA clamp associated factor): Pclaf<tm1a(EUCOMM)Wtsi>/Pclaf<tm1a(EUCOMM)Wtsi>
- Spink14 (serine peptidase inhibitor, Kazal type 14): Spink14<tm1e(KOMP)Wtsi>/Spink14<tm1e(KOMP)Wtsi>

Further genes annotated to more specific terms (5):
- Asb2 (ankyrin repeat and SOCS box-containing 2)
- Bach2 (BTB and CNC homology, basic leucine zipper transcription factor 2)
- Cog6 (component of oligomeric golgi complex 6)
- Spink6 (serine peptidase inhibitor, Kazal type 6)
- Ube3c (ubiquitin protein ligase E3C)

Phenotype: decreased immature NK cell number
reduction in the number of NK cells lacking expression of the maturation marker CD11b
Identifier: MP:0013666
Synonyms: decreased immature natural killer cell number; reduced immature natural killer cell number
Parent terms: is a decreased NK cell number; is a abnormal immature NK cell number
Child terms with annotated genes: decreased Ly6C-positive immature NK cell number (6)
